TNNI1 (Homo sapiens): relations recorded in MSigDB transcription factor motif sets

TNNI1 has its expression controlled by AR; CDC5L; ESRRA; HNF4A; MEF2A; MYB; MYOD1; NF1; NR2F2; NR3C1; PAX4; PITX2; POU3F2; SF1; SOX9; TCF3; ZEB1; ZIC3.